Set: PMC3159046__F6
Species: Homo sapiens
Database: Harmonizome dataset PFOCR Pathway Figure Associations 2023
Description: Binge cocaine administration in adolescent rats affects amygdalar gene expression patterns and alters anxiety-related behavior in adulthood (Pathway Figure Optical Character Recognition, )
Study: PMC3159046
Link: https://pfocr.wikipathways.org/figures/PMC3159046__F6.html
Set type: pathway

Genes (14):
- BMPR2 (bone morphogenetic protein receptor type 2)
- CDH13 (cadherin 13)
- CDH3 (cadherin 3)
- CDH8 (cadherin 8)
- CREBBP (CREB binding lysine acetyltransferase)
- DAAM1 (dishevelled associated activator of morphogenesis 1)
- FZD7 (frizzled class receptor 7)
- GSK3B (glycogen synthase kinase 3 beta)
- NFATC4 (nuclear factor of activated T cells 4)
- PCDH17 (protocadherin 17)
- TGFBR1 (transforming growth factor beta receptor 1)
- TGFBR2 (transforming growth factor beta receptor 2)
- WNT11 (Wnt family member 11)
- WNT7A (Wnt family member 7A)
